# Nasopharyngitis

Organism: Homo sapiens
Source: Harmonizome dataset DISEASES Text-mining Gene-Disease Association Evidence Scores 2025
Set type: disease
Association: gene-disease associations from automated text-mining of biomedical literature
Measurement: association by text-mining

A nasopharyngeal disease which involves inflammation of the nasal passages and upper part of the pharynx. (Human Disease Ontology, DOID_10460)

Genes (333):
DPP4, GPT, IL17A, JAK1, TYK2, JAK3, TNF, CYP3A4, PCSK9, IL13, IL31, IL17F, IL5, GCG, CRP, PDE4A, IL17RA, IL4, JAK2, IL23A, IL22, GLP1R, IL6, IL5RA, IFNB1,
GIP, INS, TSLP, IL4R, PIK3C2A, CD4, SLC5A2, IFNG, PDE5A, PPIG, DPP8, S1PR5, DPP9, IL25, APOB, SI, MGAM, IL1B, DCLRE1A, MADCAM1, CYP2D6, FLG, ALB, FLG2, CKMT2,
CKMT1B, CKM, CKB, IL17C, IL10, CD8A, CCL26, S1PR1, CCL17, IL31RA, CYP2C9, CYP2C19, IL2, SPIRE1, CSF2, IL13RA1, SPIRE2, EGLN3, IL33, RALGAPA1, BORA, EGLN2, IL1A, S1PR4, IFNA1,
EPO, GPT2, SEPTIN3, ACE, MAOB, ANGPTL3, HTR1D, TNFSF13B, BTK, CYP2C8, STAT3, HTR1B, DHODH, CXCL8, ALDH7A1, CD19, STAT6, ATP4A, ATP12A, IL23R, EGLN1, S1PR3, IL36R, POSTN, THPO,
IL9, HTR1A, IL7, TAC1, FCGRT, RNASE11, IL12RB1, REN, CCL11, CYP1A2, SEPTIN8, HTR2A, SLC5A1, MAOA, IL15, CSF3, IL3, IL17RC, STAT1, RNASE3, MPL, IVL, ARL2BP, IL26, IL19,
ADRB3, CALCB, TGFB1, HTR2B, APOE, SYK, CD52, LDLR, HMGCR, RAMP1, DPP7, STAT4, IL17D, CCL18, KRT16, APOA1, KNG1, IAPP, HAMP, HCRT, CYP2B6, MTOR, EDNRA, FCGR3A, CD80,
STAT2, IL17B, POMC, IL17RE, NPPB, SEPTIN6, CTLA4, CD28, CXCL10, STAT5B, UGT1A9, PTGDR2, KLKB1, TNFSF11, CCL2, APOC3, OSMR, NFKB1, PRL, CRLF2, AKT1, IL18, EDNRB, CCL20, TNFSF4,
AHR, CD86, ADAMTSL5, ACE2, SIGLEC8, AGT, TNFRSF4, IL6R, HTR2C, EDARADD, PIK3CD, RNASE2, ADCYAP1, EDN1, APP, ICAM1, CCL22, LTF, VCAM1, CAMP, SLCO1B1, STAT5A, CYP11B1, PIK3CB, S1PR2,
PIK3CG, CD40LG, TACR1, PIK3CA, IL13RA2, DEFB4A, CD27, APEX2, C3, CARD14, FAP, ADRB2, SERPING1, BMX, CXCL1, UGT2B4, PPARG, EPX, AAK1, FCGR3B, GNAT1, LIPG, NPY, TRPV1, NEFL,
NGF, CCL5, CD40, IFNAR1, NLRP3, SLC47A2, ABCG2, SPHK2, SLC18A2, TXK, MTTP, FOXP3, CCR5, CD59, PTGIR, SOST, S100A7, IL1R1, CREM, F8, UGT1A6, GIPR, IFNA2, CDH1, PDE4C,
UGT2B7, F9, UGT1A3, AGL, EGF, HRH4, SLC22A8, IL36RN, LEP, CFB, IL1RAP, PTGS2, UGT1A8, TNFRSF1A, EID1, SPHK1, EGFR, CALCRL, OSM, CCR7, MMP9, UGT1A4, BCHE, JUN, UGT2B11,
PSEN2, CD38, CXCL9, CHIT1, FN1, DEFB4B, IFNA17, PRKACG, UGT1A1, PRKACA, CCK, PRKACB, UGT1A10, IL2RG, TLR7, UGT1A7, IFNA16, IFNA14, IFNA21, IFNA10, IFNA7, IFNA8, IFNA6, IFNA5, IFNA13,
IFNA4, IL17RB, DHFR2, UGT1A5, SLCO1B3, CD55, LPL, UGT2A3, UGT2A2, UGT2B28, NPC1L1, PDE4D, PLA2G4D, CD34, GAST, LTA, CD6, UGT2B10, IL17RD, IGBP1, TPMT, BCL2, CCL4, ITGAL, BCR,
UGT2B15, UGT2B17, PTH, CYP3A5, ALAS1, PDE4B, DRD2, ACHE
